# dihydrofolate metabolic process (GO:0046452)

Organism: Mus musculus
Source: miEAA, GO Annotations indirect mature

microRNAs (11):
- mmu-miR-124-3p
- mmu-miR-1943-5p
- mmu-miR-1952
- mmu-miR-199a-3p
- mmu-miR-199b-3p
- mmu-miR-335-3p
- mmu-miR-345-5p
- mmu-miR-466d-5p
- mmu-miR-466i-5p
- mmu-miR-466k
- mmu-miR-466l-5p
